# endoribonuclease complex

Organism: Rattus norvegicus
Source: Gene Ontology annotations
Aspect: cellular component
Evidence codes: IEA electronic annotation; ISO sequence orthology

A protein complex which is capable of endoribonuclease activity.

Genes annotated directly (6):
- Elac2 (elaC ribonuclease Z 2): part of, ISO
- Hsd17b10 (hydroxysteroid (17-beta) dehydrogenase 10): part of, ISO
- Trmt10c (tRNA methyltransferase 10C, mitochondrial RNase P subunit): part of, IEA; ISO
- Rpp21 (ribonuclease P subunit p21): part of, IEA
- Tsnax (translin-associated factor X): part of, IEA; ISO
- Tsn (translin): part of, ISO

Further genes annotated to more specific terms (39):
- Ago1 (argonaute RISC component 1)
- Ago2 (argonaute RISC catalytic component 2)
- Ago3 (argonaute RISC catalytic component 3)
- Ago4 (argonaute RISC component 4)
- Clp1 (cleavage factor polyribonucleotide kinase subunit 1)
- Dgcr8 (DGCR8 microprocessor complex subunit)
- Dhx9 (DExH-box helicase 9)
- Dicer1 (dicer 1 ribonuclease III)
- Drosha (drosha ribonuclease III)
- Las1l (LAS1-like, ribosome biogenesis factor)
- Mdn1 (midasin AAA ATPase 1)
- Mir27a (microRNA 27a)
- Mir28 (microRNA 28)
- Nol9 (nucleolar protein 9)
- Pelp1 (proline, glutamate and leucine rich protein 1)
- Pop1 (POP1 ribonuclease P/MRP subunit)
- Pop4 (POP4 ribonuclease P/MRP subunit)
- Pop5 (POP5 ribonuclease P/MRP subunit)
- Pop7 (POP7 ribonuclease P/MRP subunit)
- Prkra (protein activator of interferon induced protein kinase EIF2AK2)
- Prorp (protein only RNase P catalytic subunit)
- Rmp24 (ribonuclease MRP subunit p24)
- Rmp64 (ribonuclease MRP subunit p64)
- RNaseP_nuc
- RNase_MRP
- Rpp14 (ribonuclease P/MRP subunit p14)
- Rpp25 (ribonuclease P/MRP subunit p25)
- Rpp30 (ribonuclease P/MRP subunit p30)
- Rpp38 (ribonuclease P/MRP subunit p38)
- Rpp40 (ribonuclease P/MRP subunit p40)
- Rpph1 (ribonuclease P RNA component H1)
- Senp3 (SUMO specific peptidase 3)
- Tarbp2 (Tarbp2 subunit of RISC loading complex)
- Tex10 (testis expressed 10)
- Tsen15 (tRNA splicing endonuclease subunit 15)
- Tsen2 (tRNA splicing endonuclease subunit 2)
- Tsen34 (tRNA splicing endonuclease subunit 34)
- Tsen54 (tRNA splicing endonuclease subunit 54)
- Wdr18 (WD repeat domain 18)

Identifier: GO:1902555
Parent terms: is a endonuclease complex
Child terms with annotated genes: ribonuclease MRP complex (12); tRNA-intron endonuclease complex (5); ribonuclease P complex (15); RISC-loading complex (10); Las1 complex (1); rixosome complex (7); ribonuclease III complex (2)
